spliceosomal complex
Caenorhabditis elegans, Gene Ontology annotations

Any of a series of ribonucleoprotein complexes that contain snRNA(s) and small nuclear ribonucleoproteins (snRNPs), and are formed sequentially during the spliceosomal splicing of one or more substrate RNAs, and which also contain the RNA substrate(s) from the initial target RNAs of splicing, the splicing intermediate RNA(s), to the final RNA products. During cis-splicing, the initial target RNA is a single, contiguous RNA transcript, whether mRNA, snoRNA, etc., and the released products are a spliced RNA and an excised intron, generally as a lariat structure. During trans-splicing, there are two initial substrate RNAs, the spliced leader RNA and a pre-mRNA.

Identifier: GO:0005681
Synonyms: spliceosome complex
Parent terms: is a nuclear protein-containing complex; is a ribonucleoprotein complex
Child terms with annotated genes: U2-type spliceosomal complex (36); U12-type spliceosomal complex (3); prespliceosome (13); precatalytic spliceosome (25); catalytic step 1 spliceosome (3); catalytic step 2 spliceosome (55); post-mRNA release spliceosomal complex (12); post-spliceosomal complex (2)
Aspect: cellular component
Evidence codes: IBA biological aspect of ancestor; IDA direct assay; IEA electronic annotation; ISS sequence or structural similarity

Genes annotated directly (7):
- prp-9 (Matrin-type domain-containing protein): part of, IEA; IBA
- cacn-1 (Splicing factor Cactin): part of, IDA PMID:24948787; IBA
- stip-1 (Septin and tuftelin-interacting protein 1 homolog;Tuftelin interacting protein N-terminal domain-containing protein): part of, ISS
- zfr-1 (DZF domain-containing protein): part of, ISS PMID:25476027
- uaf-1 (Splicing factor U2AF 65 kDa subunit): part of, ISS PMID:9001248
- snrp-200 (U5 small nuclear ribonucleoprotein 200 kDa helicase): part of, ISS; IBA
- let-858 (Pre-mRNA-splicing factor CWC22 homolog): part of, ISS

Genes annotated directly: part of, IBA (18):
bud-31, cdc-5L, ctnb-1, ddx-15, dib-1, dnj-22, gkow-1, mag-1, mog-1, mog-2, pmlr-1, rsp-8, rsr-1, sacy-1, sluh-7, T23G11.4, tass-1, uaf-2

Genes annotated directly: part of, IEA (13):
- cwc-15 (Spliceosome-associated protein CWC15 homolog)
- emb-4 (AAA_12 domain-containing protein;DNA2/NAM7 helicase-like C-terminal domain-containing protein;Intron-binding protein aquarius)
- prp-17 (Pre-mRNA-processing factor 17)
- prp-18 (Pre-mRNA-splicing factor 18)
- prp-8 (Pre-mRNA-splicing factor 8 homolog)
- sel-13 (Zinc finger protein 830)
- skp-1 (mammalian SKIP (Ski interacting protein) homolog)
- smi-1 (Gem-associated protein 2)
- snr-1 (Small nuclear ribonucleoprotein Sm D3)
- snr-5 (putative small nuclear ribonucleoprotein F)
- snr-6 (putative small nuclear ribonucleoprotein E)
- snr-7 (putative small nuclear ribonucleoprotein G)
- snu-23 (Putative zinc finger matrin-type protein snu-23)

Further genes annotated to more specific terms (81):
prp-40 F40F8.11 snr-4 cyn-10 ddx-35 cyn-12 lsm-3 cwf-19L2 eftu-2 prp-38 ccdc-12 snrp-40.2 mog-3 rnf-113 smu-1 prp-6 ess-2 eif-4A3 prp-19 snrp-40.1 Y119D3B.12 luc-7L3 Y54G2A.12 rbm-42 snr-2
syf-1 cyn-1 gut-2 cyn-16 lsm-7 syf-3 prp-39 sqd-1 ddx-23 snr-3 bud-13 cus-2 snrp-27 Y17G9B.4 R05D3.8 lsm-4 F33D11.10 rbmx-2 mog-7 phf-5 syf-2 isy-1 snu-13 prp-31 snu-66
cyn-4 rbm-22 luc-7L sftb-2 sftb-1 pnn-1 mfap-1 wdr-83 cyn-8 plrg-1 ZK632.11 frg-1 rnp-7 wbp-4 snrp-3 cyn-13 yju-2 sde-2 T12A2.21 hrpa-1 mog-4 Y34D9A.7 mog-5 bcas-2 Y108G3AL.2
ZK1307.9 repo-1 sap-49 lsm-8 cwf-19L1 prp-4
